# Tmem57

Organism: Mus musculus
Source: miEAA, miRTarBase mature

microRNAs (2):
- mmu-miR-223-3p
- mmu-miR-19b-3p
